# GO0045120 pronucleus

Organism: Mus musculus
Source: miEAA, miRWalk GO mature

microRNAs (5):
mmu-miR-26a-5p mmu-miR-190a-5p mmu-miR-137-3p mmu-miR-214-3p mmu-miR-140-5p
